Transcription factor: ERF (ETS2 repressor factor)
Species: Homo sapiens
Database: ChEA3 tissue library, hematopoietic
Content: genes co-expressed with the factor in samples of this tissue

Co-expressed genes (300):
SCAF1, PRRC2A, SF3A2, ARHGDIA, DCAF15, ZNF598, HNRNPUL1, NACC1, KHSRP, ATXN2L, PRR12, CIC, ZNF768, MTSS2, FBXL19, MAZ, PTBP1, MTA1, U2AF2, HNRNPL, PPP6R1, ACTN4, NELFB, ANAPC2, ATN1,
TRAF7, ATP2A2, KLF16, MAP7D1, SDF4, EEF2, SENP3, GANAB, AKT1, KDM5C, HNRNPUL2-BSCL2, APH1A, CSNK1G2, EIF4G1, CNOT3, TMEM259, RAB35, ARHGEF2, EIF4H, RALY, MTA2, MGAT4B, ZBTB12, BAG6, SCRIB,
SBNO2, ZNF777, TRIM28, ZNF865, NSMF, CLPTM1, LMNB2, NDOR1, TELO2, REXO1, NEURL4, PPAN-P2RY11, GNB1, DAZAP1, HDGF, INPPL1, PSMD3, CCDC106, RPS2, PBX2, SREBF2, PRPF19, FBRS, RAVER1, PKN1,
RAB5C, ATXN7L3, GSK3A, CCAR2, ILF3, YKT6, NOP9, SH3BP5L, FURIN, NCOR2, PPP1R9B, FSCN1, ISY1-RAB43, POLR2A, LRFN4, SART1, UBALD1, SEC61A1, HSF1, CENPB, PCNX3, CTC-281F24.5, EIF5A, PLEKHM2, CHERP,
SREBF1, CALM3, PHRF1, HMGA1, FZR1, CLUH, CAPN15, ATP1A1, UPF1, ABHD17A, DVL1, CHPF2, MYH9, ELK1, SRRM2, PIEZO1, SNRNP70, SLC7A5, RBM42, SCYL1, CEP131, BTBD2, ESRRA, LZTS2, TNRC18,
DLST, ARFGAP1, YBX1, MSN, ABHD16B, CLSTN1, TGFB1, NFE2L1, TSC22D4, DNM2, MARK2, DOT1L, UBE2M, FLNA, ZDHHC8, SURF4, KCNAB2, CARM1, SKI, SF1, WDR5, FASN, POM121, NRROS, AC234582.1,
GRK2, MBOAT7, ATAD3A, HNRNPUL2, SPINDOC, TBC1D9B, CLASRP, NOP53, RP11-958N24.1, GNB2, DDX54, SBF1, GATAD2A, RP11-343C2.11, SSBP4, CLCN7, HNRNPK, FAM168B, CNOT12, ZNF219, TLE5, CHMP4B, LMF2, INTS1, INO80E,
PCBP1, YWHAG, SF3A1, LAMP1, LSM14B, DGCR2, RPS2P5, IRAK1, EMD, AP3D1, TMEM102, PTPN23, SLC39A7, EIF4A1, PFKL, SLC4A2, LMNB1, PKD1P1, PPP3R1, USP19, ZNF316, SMG5, ZNF512B, LRP5, SRCAP,
TAOK2, PNPLA2, SRRT, DGKZ, PKM, DNAJC5, PPDPF, RAI1, CSNK1D, KMT2D, GRINA, DPP7, HNRNPM, ELF4, ACIN1, NOTCH1, LRRC59, RP11-1212A22.1, USP20, ZNF787, SLC52A2, GJD3, RP11-5A19.5, PPP1R12C, STRN4,
USP5, RPL6, MLLT1, LPCAT1, GNA15, RAC3, UBTF, RAB40C, H2AX, PRR7, SLC2A4RG, SNAPC2, AC005943.2, DYNLL2, FGFRL1, SZRD1, PDIA3, FREY1, HNRNPA0, DLG4, LENG8, P4HB, MAF1, HDAC10, ZYX,
PCYT2, CSK, USF2, ZC3H3, BRD2, RCC2, TTYH3, CHD3, CHTF8, TMEM129, KLK14, ZC3H7B, HIRA, CFL1, VARS1, SMARCD1, PFN1, BLTP2, LASP1, PGAP6, ATP13A1, TMEM250, IMPDH1, WDR82, LEMD2,
CDK16, TPT1, NUCB1, UBE2S, AP1S1, NUMA1, RPL7A, OGFR, SYMPK, DDX39B, FBRSL1, SEC16A, KIFC2, TTLL12, PACSIN3, MAML1, CAPN1, PLXND1, GNAI2, TNIP1, RPL28, HCFC1, PCSK4, RPS24, CANT1
